Organism: Caenorhabditis elegans
Source: Gene Ontology annotations
Aspect: cellular component
Evidence codes: HDA high-throughput direct assay; IDA direct assay; IEA electronic annotation

Genes annotated directly (7):
- cpn-3 (Calponin-homology (CH) domain-containing protein): located in, HDA (part of body wall muscle cell) PMID:21611156
- D2092.4 (Thioredoxin domain-containing protein): located in, HDA (part of body wall muscle cell) PMID:21611156
- daf-41 (Co-chaperone protein daf-41): located in, HDA (part of body wall muscle cell) PMID:21611156
- tmd-2 (Tropomodulin): located in, HDA (part of body wall muscle cell) PMID:21611156
- tni-3 (Troponin I 3): located in, HDA (part of body wall muscle cell) PMID:21611156
- tpi-1 (Triosephosphate isomerase): located in, HDA (part of body wall muscle cell) PMID:21611156
- unc-78 (Actin-interacting protein 1): located in, IDA (part of body wall muscle cell) PMID:18984629

Genes annotated directly: located in, IEA (6):
- myo-3 (Myosin-3)
- myo-5 (MYOsin heavy chain structural genes)
- myo-1 (Myosin-1)
- unc-54 (Myosin-4)
- myo-2 (Myosin-2)
- pat-3 (Integrin beta pat-3)

Further genes annotated to more specific terms (82):
act-3, act-4, aldo-1, allo-1, alp-1, anmt-1, atn-1, bre-1, C04F12.8, C04G6.4, C26D10.3, C46G7.2, cas-1, clp-1, cnb-1, cpna-1, csn-5, dnc-4, eva-1, F15G9.1, F21C10.7, F36F2.1, F53E2.2, hip-1, hsp-25,
igdb-1, igdb-2, ketn-1, lev-11, lim-8, mak-1, mel-26, mlc-3, mup-2, myo-6, nmy-1, nmy-2, pat-2, pat-4, pat-6, pfd-2, pxl-1, pyk-2, R31.2, rml-1, scpl-1, set-18, slo-1, spon-1, stn-2,
T03G6.3, tag-243, tln-1, tni-1, tni-4, tns-1, tnt-2, tnt-3, tnt-4, ttll-12, ttn-1, unc-112, unc-15, unc-22, unc-23, unc-27, unc-52, unc-70, unc-82, unc-87, unc-89, unc-94, unc-95, unc-96, unc-97,
unc-98, vab-8, W03F9.1, Y57G11C.3, zig-12, ZK1321.4, zyx-1

GO term: myofibril
The contractile element of skeletal and cardiac muscle; a long, highly organized bundle of actin, myosin, and other proteins that contracts by a sliding filament mechanism.
Identifier: GO:0030016
Parent terms: is a contractile muscle fiber
Child terms with annotated genes: sarcomere (90); myofilament (28)
